Phenotype: lumbar vertebral transformation
Species: Mus musculus
Database: Mouse Genome Informatics, Mammalian Phenotype annotations of single-gene genotypes
Description: homeotic transformation of any lumbar vertebrae to adopt the fate of another vertebrae
Identifier: MP:0004616
Synonyms: lumbar transitional vertebrae
Parent terms: is a vertebral transformation; is a abnormal lumbar vertebrae morphology

Genes whose perturbation gives this phenotype (42):
- Nacc1 (nucleus accumbens associated 1, BEN and BTB (POZ) domain containing): Nacc1<tm1.1Jlwa>/Nacc1<+> PMID:23922682
- Tapt1 (transmembrane anterior posterior transformation 1): Tapt1<L5Jcs1>/Tapt1<L5Jcs1> PMID:17151244
- Mir196b (microRNA 196b): Mir196b<tm1.1Wtsi>/Mir196b<tm1.1Wtsi> PMID:26283362
- Hoxa10 (homeobox A10): Hoxa10<tm1Ipc>/Hoxa10<tm1Ipc> PMID:7667266
- Sf3b4 (splicing factor 3b, subunit 4): Sf3b4<em1Mce>/Sf3b4<+> PMID:31900962
- Hotair (HOX transcript antisense RNA (non-protein coding)): Hotair<tm1.1Hyc>/Hotair<tm1.1Hyc> PMID:24075995
- Phc1 (polyhomeotic 1): Phc1<tm1Os>/Phc1<tm1Os> PMID:9367423
- Pnn (pinin): Pnn<tm1Sps>/Pnn<tm1Sps> PMID:17654715
- Mir196a-2 (microRNA 196a-2): Mir196a-2<tm1.1Wtsi>/Mir196a-2<tm1.1Wtsi> PMID:26283362
- Mtf2 (metal response element binding transcription factor 2): Mtf2<Gt(U3Betageo)1Ruiz>/Mtf2<Gt(U3Betageo)1Ruiz> PMID:21059868; Mtf2<tm1.1Hko>/Mtf2<tm1.1Hko> PMID:21059868
- Kat2a (K(lysine) acetyltransferase 2A): Kat2a<tm3Roth>/Kat2a<tm3Roth> PMID:18430026; Kat2a<tm1Roth>/Kat2a<tm3Roth> PMID:18430026
- Rps7 (ribosomal protein S7): Rps7<Zma>/Rps7<+> PMID:23382688
- Pgap1 (post-GPI attachment to proteins 1): Pgap1<oto>/Pgap1<oto> PMID:10529425; Pgap1<oto>/Pgap1<+> PMID:10529425
- Kmt2a (lysine (K)-specific methyltransferase 2A): Kmt2a<tm1Sjk>/Kmt2a<+> PMID:7477409; Kmt2a<tm1Vss>/Kmt2a<+> PMID:11536426
- Ndrg2 (N-myc downstream regulated gene 2): Ndrg2<tm1.1Xzg>/Ndrg2<tm1.1Xzg> PMID:22819676; Ndrg2<tm1.1Xzg>/Ndrg2<+> PMID:22819676
- Gt(ROSA)26Sor (gene trap ROSA 26, Philippe Soriano): Gt(ROSA)26Sor<tm1.1(Phc2*,EGFP)Hko>/Gt(ROSA)26Sor<+> PMID:24091011
- Fgfr1 (fibroblast growth factor receptor 1): Fgfr1<tm2Jrt>/Fgfr1<tm2Jrt> PMID:9694798; Fgfr1<tm1Jrt>/Fgfr1<tm2Jrt> PMID:9694798; Fgfr1<tm4Jrt>/Fgfr1<tm4Jrt> PMID:9694798; 3 more
- Sf3b1 (splicing factor 3b, subunit 1): Sf3b1<tm1Hko>/Sf3b1<+> PMID:15741318
- Hoxc9 (homeobox C9): Hoxc9<tm1Hsu>/Hoxc9<tm1Hsu> PMID:7547473
- Hoxc (homeobox C cluster): Hoxc<tm1Nogu>/Hoxc<tm1Nogu> PMID:10753520
- Dnmt3b (DNA methyltransferase 3B): Dnmt3b<tm1.1Ics>/Dnmt3b<tm2.1Ics> PMID:20439742
- Acvr2b (activin receptor IIB): Acvr2b<tm1Enl>/Acvr2b<tm1Enl> PMID:15542835; Acvr2b<tm1Spo>/Acvr2b<tm1Spo> PMID:16991118
- Phc2 (polyhomeotic 2): Phc2<tm1Hko>/Phc2<tm1Hko> PMID:24091011; Phc2<tm2.1Hko>/Phc2<tm2.1Hko> PMID:24091011; Phc2<tm2.1Hko>/Phc2<+> PMID:24091011; 3 more
- E2f6 (E2F transcription factor 6): E2f6<tm1Sgau>/E2f6<tm1Sgau> PMID:12101104; E2f6<tm1Sgau>/E2f6<+> PMID:12101104; E2f6<tm1Lees>/E2f6<tm1Lees> PMID:18366140; 1 more
- Rpl38 (ribosomal protein L38): Rpl38<Rbt>/Rpl38<+> PMID:8995757
- Hoxd9 (homeobox D9): Hoxd9<tm1Ipc>/Hoxd9<tm1Ipc> PMID:8625797; Hoxd9<tm1Ipc>/Hoxd9<+> PMID:8625797
- Tert (telomerase reverse transcriptase): Tert<tm1Sear>/Tert<tm1Sear> PMID:19571879
- Zbtb16 (zinc finger and BTB domain containing 16): Zbtb16<tm1Ppp>/Zbtb16<tm1Ppp> PMID:10835630
- Hoxa9 (homeobox A9): Hoxa9<tm1Ipc>/Hoxa9<tm1Ipc> PMID:8625797; Hoxa9<tm1Ipc>/Hoxa9<+> PMID:8625797
- Rara (retinoic acid receptor, alpha): Rara<tm1Ipc>/Rara<tm1Ipc> PMID:9240560
- Bmi1 (Bmi1 proto-oncogene, polycomb ring finger): Bmi1<tm1Brn>/Bmi1<tm1Brn> PMID:7926765; Bmi1<tm1Brn>/Bmi1<tm1Brn> PMID:18366140; Bmi1<tm1Brn>/Bmi1<+> PMID:18366140
- Pcgf2 (polycomb group ring finger 2): Pcgf2<tm1Hko>/Pcgf2<tm1Hko> PMID:8625838; Pcgf2<tm1Hko>/Pcgf2<+> PMID:15741318
- Hoxd8 (homeobox D8): Hoxd8<tm1Jdes>/Hoxd8<tm1Jdes> PMID:11311170
- Wnt3a (WNT family member 3A): Wnt3a<vt>/Wnt3a<vt> PMID:11335109
- Hoxc10 (homeobox C10): Hoxc10<tm1Emca>/Hoxc10<tm1Emca> PMID:19623272; Hoxc10<tm1Emca>/Hoxc10<+> PMID:19623272
- Mirc1: Mirc1<tm1.1Aven>/Mirc1<tm1.1Aven> PMID:26029871; Mirc1<tm1.2Tyj>/Mirc1<+> PMID:26029871; Mirc1<tm1.2Tyj>/Mirc1<tm1.2Tyj> PMID:26029871; 2 more
- Tasp1 (taspase, threonine aspartase 1): Tasp1<tm1.1Jjdh>/Tasp1<tm1.1Jjdh> PMID:16951254
- Gdf11 (growth differentiation factor 11): Gdf11<tm1Sjl>/Gdf11<tm1Sjl> PMID:10391213; Gdf11<tm1Sjl>/Gdf11<+> PMID:10391213
- Hoxa5 (homeobox A5): Hoxa5<tm1Rob>/Hoxa5<tm1Rob> PMID:7901120
- Psip1 (PC4 and SFRS1 interacting protein 1): Psip1<Gt(betageo)1Hgs>/Psip1<Gt(betageo)1Hgs> PMID:16980622
- Asxl2 (ASXL transcriptional regulator 2): Asxl2<Gt(AQ0356)Wtsi>/Asxl2<Gt(AQ0356)Wtsi> PMID:19270745
- Suz12 (SUZ12 polycomb repressive complex 2 subunit): Suz12<tm1Hko>/Suz12<+> PMID:21059868
